GO term: negative regulation of chemokine (C-C motif) ligand 4 production
Species: Rattus norvegicus
Database: Gene Ontology annotations
Description: Any process that stops, prevents, or reduces the frequency, rate, or extent of production of chemokine (C-C motif) ligand 4.
Identifier: GO:0071644
Synonyms: negative regulation of CCL4 production; negative regulation of MIP-1b production
Parent terms: is a negative regulation of chemokine production; is a regulation of chemokine (C-C motif) ligand 4 production
Regulates: negatively regulates chemokine (C-C motif) ligand 4 production
Aspect: biological process
Evidence codes: ISO sequence orthology

Genes annotated directly (1):
- Arg2 (arginase 2): involved in, ISO
